Disease: tympanosclerosis
Species: Xenopus tropicalis
Database: Alliance of Genome Resources disease annotations
Description: The formation of dense connective tissue in the TYMPANIC MEMBRANE that does not necessarily cause or lead to loss of hearing.
Identifier: DOID:1214
Synonyms: intratympanic tympanosclerosis; myringoscleroses; myringosclerosis; tympanic calcification; tympanoscleroses
Parent terms: is a auditory system disease; is a tympanic membrane disease
Evidence codes: IEA electronic annotation

Associated genes (4):
- cat (catalase, gene 1): marker via orthology, IEA based on CAT (Hsa)
- cat.2 (catalase, gene 2): marker via orthology, IEA based on CAT (Hsa)
- cat.3 (catalase, gene 3): marker via orthology, IEA based on CAT (Hsa)
- enpp1 (ectonucleotide pyrophosphatase/phosphodiesterase 1): implicated via orthology, IEA based on Enpp1 (Mmu)
